# Emery-Dreifuss muscular dystrophy

Organism: Xenopus tropicalis
Source: Alliance of Genome Resources disease annotations
Evidence codes: IEA electronic annotation

A muscular dystrophy that chiefly affects muscles used for movement (skeletal) and heart (cardiac) muscle.

Associated genes (12):
- syne2 (spectrin repeat containing, nuclear envelope 2): implicated via orthology, IEA based on anc-1 (Cel)
- zmpste24 (zinc metallopeptidase STE24): implicated via orthology, IEA based on Zmpste24 (Mmu)
- hook3 (hook microtubule-tethering protein 3): implicated via orthology, IEA based on zyg-12 (Cel)
- lemd3 (LEM domain containing 3): implicated via orthology, IEA based on lem-2 (Cel)
- lmnb1 (lamin B1): implicated via orthology, IEA based on lmn-1 (Cel)
- hook1 (hook microtubule-tethering protein 1): implicated via orthology, IEA based on zyg-12 (Cel)
- hook2 (hook microtubule-tethering protein 2): implicated via orthology, IEA based on zyg-12 (Cel)
- syne1 (spectrin repeat containing, nuclear envelope 1): implicated via orthology, IEA based on Msp300 (Dme), anc-1 (Cel)
- emd (emerin): implicated via orthology, IEA based on EMD (Hsa), emr-1 (Cel)
- lmnb2 (lamin B2): implicated via orthology, IEA based on lmn-1 (Cel)
- lmnb3 (lamin B3): implicated via orthology, IEA based on lmn-1 (Cel)
- lmna (lamin A/C): implicated via orthology, IEA based on LMNA (Hsa), Lmna (Mmu), lmn-1 (Cel)

Further genes annotated to more specific terms (18):
fhl1, LOC100485637, LOC100493121, LOC100495065, LOC100495212, LOC100495802, LOC100495968, LOC101730386, myh13, myh15, myh2, myh3, myh4, myh4l, myh7b, myh7l, myh8, tmem43

Identifier: DOID:11726
Synonyms: benign scapuloperoneal muscular dystrophy with cardiomyopathy; benign scapuloperoneal muscular dystrophy with early contractures; EDMD; Emery Dreifuss syndrome; Emery-Dreifuss type muscular dystrophy; humeroperoneal neuromuscular disease
Parent terms: is a muscular dystrophy
Child terms with annotated genes: scapuloperoneal myopathy (17); X-linked Emery-Dreifuss muscular dystrophy 1 (1); autosomal dominant Emery-Dreifuss muscular dystrophy 4 (1); autosomal dominant Emery-Dreifuss muscular dystrophy 5 (1); X-linked Emery-Dreifuss muscular dystrophy 6 (1); autosomal dominant Emery-Dreifuss muscular dystrophy 7 (1); Autosomal Emery-Dreifuss Muscular Dystrophy (4)
